Relations of Homo sapiens ACTR3 in curated interaction databases, through Pathway Commons

ACTR3 interacts with ACE2 (BioGRID) [PMID 34709727]; ACTB (IntAct/BioGRID) [PMID 20308691, 26496610, 35271311]; ACTC1 (BioGRID) [PMID 30890647]; ACTG1 (HPRD) [PMID 10781580]; ACTN1 (BioGRID) [PMID 34079125]; ACTR2 (BIND/IntAct/DIP/BioGRID/HPRD) [PMID 9889097, 10781580, 11052943, 11721045, 11741539, 11805826 and 17 more]; ACTR3B (IntAct/BioGRID) [PMID 24981860, 28514442, 33961781]; AGR2 (BioGRID) [PMID 30575818]; AHCY (IntAct) [PMID 28877994]; ALDH3A2 (BioGRID) [PMID 34079125]; ALMS1 (BioGRID) [PMID 34079125]; ANKRD26 (BioGRID) [PMID 34079125]; ANLN (IntAct/BioGRID) [PMID 26496610, 31586073]; ANO7 (BioGRID) [PMID 32176628]; ANP32B (BioGRID) [PMID 22863883]; APC (BioGRID) [PMID 34079125]; APH1A (IntAct) [PMID 32814053]; APP (IntAct) [PMID 32814053]; AR (BioGRID) [PMID 32814769]; ARHGAP17 (BioGRID) [PMID 26344197]; ARL3 (BioGRID) [PMID 35271311]; ARMC8 (BioGRID) [PMID 29911972]; ARPC1A (IntAct/DIP/BioGRID) [PMID 11805826, 22939629, 24981860, 26186194, 26344197, 26655834 and 3 more]; ARPC1B (IntAct/DIP/BioGRID/HPRD) [PMID 11721045, 11741539, 20404198, 20603326, 22863883, 22939629 and 8 more]; ARPC2 (BIND/IntAct/DIP/BioGRID) [PMID 11741539, 11805826, 20404198, 22863883, 22939629, 24981860 and 6 more].
ACTR3 interacts with ARPC3 (BIND/IntAct/DIP/BioGRID/HPRD) [PMID 11721045, 11741539, 11805826, 20404198, 22939629, 24981860 and 7 more]; ARPC4 (BIND/IntAct/DIP/BioGRID) [PMID 11741539, 11805826, 20404198, 22863883, 22939629, 24981860 and 5 more]; ARPC5 (IntAct/DIP/BioGRID/HPRD) [PMID 11721045, 11741539, 11805826, 20404198, 22863883, 22939629 and 7 more]; ARPC5L (IntAct/DIP/BioGRID) [PMID 22939629, 24981860, 26344197, 26655834, 28514442, 33961781 and 1 more]; ARPIN (BioGRID) [PMID 34079125]; ASXL2 (BioGRID) [PMID 36180891]; ASXL3 (BioGRID) [PMID 36180891]; BAG1 (BioGRID) [PMID 34428256]; BAP1 (BioGRID) [PMID 35446349]; BICD2 (BioGRID) [PMID 28718761]; BIRC3 (BioGRID) [PMID 30948266]; BIRC6 (BioGRID) [PMID 34079125]; BLVRA (BioGRID) [PMID 35831314]; BRPF3 (IntAct) [PMID 32814053]; BSG (BioGRID) [PMID 34709727]; BTF3 (BioGRID) [PMID 33644029]; CACNG3 (HPRD) [PMID 11721045, 11741539]; CALD1 (BioGRID) [PMID 35271311]; CALU (BioGRID) [PMID 22863883]; CANX (BioGRID) [PMID 34079125]; CAPZA2 (IntAct/BioGRID) [PMID 26496610]; CAPZB (BioGRID) [PMID 35271311]; CASP9 (IntAct/BioGRID) [PMID 31980649]; CAT (IntAct/BioGRID) [PMID 26496610]; CCNF (BioGRID) [PMID 36114006].
ACTR3 interacts with CCP110 (BioGRID) [PMID 22261722]; CCT2 (IntAct/BioGRID) [PMID 28514442, 33961781, 34079125]; CCT3 (IntAct/BioGRID) [PMID 28514442, 33961781]; CCT4 (IntAct/BioGRID) [PMID 28514442]; CCT5 (BioGRID) [PMID 34079125]; CCT6A (IntAct/BioGRID) [PMID 28514442, 34079125]; CCT7 (IntAct/BioGRID) [PMID 28514442]; CCT8 (BioGRID) [PMID 34079125]; CD44 (IntAct/HPRD) [PMID 17092940]; CDC42 (BioGRID/HPRD) [PMID 9860974, 31478661]; CDH1 (HPRD) [PMID 11882288]; CDK5 (IntAct) [PMID 32814053]; CDK9 (BioGRID) [PMID 26209609]; CENPH (IntAct) [PMID 32814053]; CEP152 (IntAct/BioGRID) [PMID 26638075, 34079125]; CEP192 (BioGRID) [PMID 34079125]; CEP350 (BioGRID) [PMID 34079125]; CEP97 (BioGRID) [PMID 22261722]; CFTR (IntAct/BioGRID) [PMID 26618866, 29924966, 36012204]; CHMP4B (BioGRID) [PMID 31586073]; CHMP4C (BioGRID) [PMID 31586073]; CHURC1 (BioGRID) [PMID 24981860, 33961781]; CIT (BioGRID) [PMID 31586073]; CLEC16A (BioGRID) [PMID 36538041]; CLEC4D (BioGRID) [PMID 34709727].
ACTR3 interacts with CLEC4E (BioGRID) [PMID 34709727]; CLMN (BioGRID) [PMID 34079125]; COG3 (BioGRID) [PMID 26344197]; CORO1A (BioGRID) [PMID 26344197]; CORO1B (BioGRID) [PMID 26344197]; CORO1C (BioGRID) [PMID 26344197, 34079125]; CORO7 (BioGRID) [PMID 34079125]; CRACD (BioGRID) [PMID 34079125]; CST1 (IntAct/BioGRID) [PMID 28514442]; CST4 (IntAct/BioGRID) [PMID 28514442, 33961781]; CSTPP1 (BioGRID) [PMID 34079125]; CTBP1 (IntAct) [PMID 31041561]; CTSL (BioGRID) [PMID 34709727]; CTTN (IntAct/BioGRID/HPRD) [PMID 11018051, 11231575, 12176354, 12176742, 12732638, 28877994 and 3 more]; CUL7 (BioGRID) [PMID 24711643]; DAPK1 (IntAct/BioGRID) [PMID 32707033]; DBN1 (IntAct/BioGRID) [PMID 26496610]; DBNL (BioGRID) [PMID 34079125]; DHFR (BioGRID) [PMID 35831314]; DHPS (BioGRID) [PMID 34079125]; DLG5 (BioGRID) [PMID 34079125]; DNAAF5 (BioGRID) [PMID 22863883]; DNAJA2 (BioGRID) [PMID 34079125]; DNALI1 (IntAct/BioGRID) [PMID 27173435]; DST (BioGRID) [PMID 34079125].
ACTR3 interacts with DVL2 (BioGRID) [PMID 34079125]; DVL3 (BioGRID) [PMID 34079125]; E2F1 (BIND) [PMID 12808131]; ECT2 (BioGRID) [PMID 31586073]; EIF1B (IntAct/BioGRID) [PMID 17353931]; EIF3H (BioGRID) [PMID 32269044]; EMC4 (BioGRID) [PMID 27342126]; ENTR1 (BioGRID) [PMID 34079125]; ERBB2 (HPRD) [PMID 17092940]; ERC1 (BioGRID) [PMID 34079125]; ERCC6 (BioGRID) [PMID 31722399]; ESR1 (IntAct/BioGRID) [PMID 20308691, 21182205, 33731348]; ESR2 (IntAct/BioGRID) [PMID 21182203, 29509190]; EZH2 (BioGRID) [PMID 36517590]; FBP1 (BioGRID) [PMID 32041737]; FKBP10 (BioGRID) [PMID 22863883]; FKBP15 (BioGRID) [PMID 34079125]; FLII (BioGRID) [PMID 34079125]; FLNA (IntAct/BioGRID) [PMID 26496610]; FN1 (IntAct/BioGRID) [PMID 19738201]; FOS (IntAct/BioGRID) [PMID 35140242]; FUBP1 (BioGRID) [PMID 22863883]; GAK (BioGRID) [PMID 34079125]; GRB2 (IntAct/HPRD) [PMID 10781580, 12577067]; HCLS1 (BioGRID) [PMID 12534372].
ACTR3 interacts with HDAC6 (BioGRID) [PMID 35676659]; HNF4A (BIND) [PMID 14988562]; HNRNPF (BioGRID) [PMID 22863883]; HNRNPH1 (BioGRID) [PMID 26760575]; HNRNPL (BioGRID) [PMID 26344197]; HSD17B10 (BioGRID) [PMID 26344197]; HSP90B1 (BioGRID) [PMID 34079125]; HSPA5 (BioGRID) [PMID 34079125, 36042349]; HSPA8 (BioGRID) [PMID 32687490]; HSPD1 (IntAct) [PMID 32814053]; HTRA4 (IntAct/BioGRID) [PMID 31470122]; HTT (IntAct/BioGRID) [PMID 25959826]; HYOU1 (BioGRID) [PMID 34079125]; IARS2 (BioGRID) [PMID 34079125]; IFI16 (IntAct/BioGRID) [PMID 25665578]; IFITM1 (BioGRID) [PMID 34709727]; IFITM3 (BioGRID) [PMID 34709727]; IQGAP1 (IntAct/BioGRID) [PMID 26496610]; JMJD6 (BioGRID) [PMID 33684176]; JMY (BioGRID) [PMID 34079125]; JUND (IntAct/BioGRID) [PMID 20195357]; KAT6A (BioGRID) [PMID 36180891]; KIAA1671 (BioGRID) [PMID 34079125]; KIF14 (BioGRID) [PMID 31586073, 34079125]; KIF1C (BioGRID) [PMID 34079125].
ACTR3 interacts with KIFBP (BioGRID) [PMID 22863883]; KRT18 (IntAct) [PMID 14710194]; L1TD1 (IntAct) [PMID 25702638]; LASP1 (BioGRID) [PMID 25982273]; LIMD1 (BioGRID) [PMID 34079125]; LINC01554 (BioGRID) [PMID 30809309]; LRRK2 (IntAct/BioGRID) [PMID 20876399, 31046837]; LYPLA1 (HPRD) [PMID 15247266]; LYST (HPRD) [PMID 11984006]; LZTS2 (BioGRID) [PMID 34079125]; MAPRE1 (BioGRID) [PMID 35271311]; MAPT (IntAct) [PMID 35063084]; MAX (BIND) [PMID 12808131]; MCM2 (BioGRID) [PMID 25963833]; METTL1 (BioGRID) [PMID 22863883]; METTL14 (IntAct/BioGRID) [PMID 29507755]; MICAL3 (BioGRID) [PMID 34079125]; MICU1 (HPRD) [PMID 11721045]; MOB4 (BioGRID) [PMID 37536630]; MPRIP (BioGRID) [PMID 34079125]; MTCL2 (BioGRID) [PMID 34079125]; MYC (BIND/BioGRID) [PMID 12808131, 29467282, 35013218]; MYH11 (IntAct/BioGRID) [PMID 26496610]; MYH9 (IntAct/BioGRID) [PMID 26496610]; MYO18A (IntAct/BioGRID) [PMID 26496610].
ACTR3 interacts with MYO19 (IntAct/BioGRID) [PMID 26496610]; MYO5C (IntAct/BioGRID) [PMID 26496610]; MYZAP (BioGRID) [PMID 34079125]; NAPA (IntAct) [PMID 28877994]; NAPG (IntAct) [PMID 28877994]; NCKIPSD (IntAct) [PMID 16253999]; NEDD1 (BioGRID) [PMID 34079125]; NIF3L1 (BioGRID) [PMID 22863883]; NPC1 (BioGRID) [PMID 33144569]; NR2C2 (BioGRID) [PMID 30463901]; NSUN2 (BioGRID) [PMID 22863883]; NTRK1 (BioGRID) [PMID 25921289]; NUDCD2 (BioGRID) [PMID 32665550]; NUDCD3 (BioGRID) [PMID 34079125]; NUPR1 (BioGRID) [PMID 32780723]; NXF1 (BioGRID) [PMID 22658674]; OBSL1 (BioGRID) [PMID 24711643]; OFD1 (BioGRID) [PMID 34079125]; OGT (BioGRID) [PMID 32994395]; PARP1 (BioGRID) [PMID 35013556]; PDIA4 (BioGRID) [PMID 34079125]; PDLIM7 (IntAct/BioGRID) [PMID 26496610]; PDXDC1 (BioGRID) [PMID 34079125]; PFDN2 (BioGRID) [PMID 34079125]; PFDN5 (BioGRID) [PMID 34079125].
ACTR3 interacts with PFDN6 (BioGRID) [PMID 34079125]; PGP (BioGRID) [PMID 35831314]; PHGDH (IntAct) [PMID 28877994]; PKP2 (BioGRID) [PMID 34079125]; PLEKHA4 (BioGRID) [PMID 31091453]; PLEKHA7 (IntAct) [PMID 28877994]; PLEKHG1 (BioGRID) [PMID 34079125]; PLK4 (BioGRID) [PMID 27872092]; POLR2M (BioGRID) [PMID 34079125]; PPM1J (IntAct/BioGRID) [PMID 27880917]; PPP1CB (IntAct/BioGRID) [PMID 26496610]; PPP1CC (BioGRID) [PMID 30344098]; PPP1R12A (BioGRID) [PMID 22863883]; PRDM16 (BioGRID) [PMID 30462309]; PRKACB (BioGRID) [PMID 22863883]; PRKCZ (IntAct/BioGRID) [PMID 32707033]; PRKN (BioGRID) [PMID 35256949, 35509820]; PUS1 (BioGRID) [PMID 22863883]; PYHIN1 (BioGRID) [PMID 25665578]; RAD18 (BioGRID) [PMID 27377895]; RAD21 (BioGRID) [PMID 22145905]; RAF1 (BioGRID) [PMID 36244648]; RANGAP1 (BioGRID) [PMID 22863883]; RBM11 (BioGRID) [PMID 34079125]; RBM39 (BioGRID) [PMID 28302793].
ACTR3 interacts with RGPD8 (BioGRID) [PMID 34079125]; RIGI (BioGRID) [PMID 32513696]; RPA1 (BioGRID) [PMID 22863883]; RPN1 (IntAct) [PMID 28877994]; RPRD1B (IntAct/BioGRID) [PMID 22863883, 28877994]; RPS4Y1 (BioGRID) [PMID 33961781]; RPSA (IntAct) [PMID 28877994]; RRBP1 (IntAct) [PMID 28877994]; RSPRY1 (IntAct) [PMID 28877994]; SAFB (IntAct) [PMID 28877994]; SCARB2 (IntAct/BioGRID) [PMID 30833792]; SCYL3 (BioGRID) [PMID 34079125]; SDC4 (IntAct) [PMID 28877994]; SEC13 (IntAct) [PMID 28877994]; SEC23A (IntAct) [PMID 28877994]; SEC23B (IntAct) [PMID 28877994]; SEC24C (IntAct) [PMID 28877994]; SEH1L (IntAct) [PMID 28877994]; SEMA7A (IntAct) [PMID 28877994]; SEPHS1 (IntAct) [PMID 28877994]; SEPTIN2 (IntAct) [PMID 28877994]; SEPTIN7 (IntAct) [PMID 28877994]; SERPINH1 (IntAct) [PMID 28877994]; SET (IntAct) [PMID 28877994]; SETD1A (IntAct) [PMID 28877994].
ACTR3 interacts with SF1 (IntAct) [PMID 28877994]; SFPQ (IntAct) [PMID 28877994]; SGF29 (IntAct) [PMID 28877994]; SGTA (IntAct) [PMID 28877994]; SH3BGRL (IntAct/BioGRID) [PMID 31980649]; SH3D19 (BioGRID) [PMID 34079125]; SH3GL1 (IntAct/BioGRID) [PMID 22863883, 28877994]; SH3GLB1 (BioGRID) [PMID 22863883]; SH3KBP1 (IntAct) [PMID 28877994]; SHARPIN (BioGRID) [PMID 28775156]; SHKBP1 (IntAct) [PMID 28877994]; SIK2 (BioGRID) [PMID 33947818]; SIPA1L1 (BioGRID) [PMID 34079125]; SIPA1L2 (BioGRID) [PMID 34079125]; SIPA1L3 (IntAct/BioGRID) [PMID 28877994, 34079125]; SIRT7 (BioGRID) [PMID 22586326]; SKA3 (BioGRID) [PMID 33106477]; SLBP (IntAct) [PMID 28877994]; SLFN11 (BioGRID) [PMID 33536335]; SMARCA2 (BioGRID) [PMID 34079125]; SMARCA4 (BioGRID) [PMID 34079125]; SMN1 (IntAct) [PMID 28877994]; SMN2 (IntAct) [PMID 28877994]; SMTN (IntAct) [PMID 28877994]; SNRNP70 (IntAct) [PMID 28877994].
ACTR3 interacts with SNW1 (IntAct) [PMID 28877994]; SNX9 (IntAct/BioGRID) [PMID 28877994, 34079125]; SOCS6 (BioGRID) [PMID 28883622]; SORBS1 (IntAct/BioGRID) [PMID 28877994, 34079125]; SORBS2 (IntAct) [PMID 28877994]; SOX2 (BioGRID) [PMID 21280222]; SPINT1 (IntAct) [PMID 28877994]; SPTAN1 (IntAct) [PMID 28877994]; SPTBN1 (IntAct) [PMID 28877994]; SQSTM1 (IntAct) [PMID 28877994]; SRC (IntAct) [PMID 28877994]; SRRM2 (IntAct) [PMID 28877994]; SRRT (IntAct) [PMID 28877994]; SSR1 (IntAct) [PMID 28877994]; STAT1 (IntAct/BioGRID) [PMID 35140242]; STAU1 (BioGRID) [PMID 36232890]; STK26 (BioGRID) [PMID 35271311]; STOML2 (IntAct) [PMID 28877994]; STON2 (IntAct) [PMID 28877994]; STUB1 (IntAct) [PMID 32814053]; STXBP1 (BioGRID) [PMID 26344197]; SYDE1 (BioGRID) [PMID 34079125]; SYNPO (IntAct/BioGRID) [PMID 26496610]; TAF1 (BIND) [PMID 12808131]; TCF25 (BioGRID) [PMID 34079125].
ACTR3 interacts with TCP1 (BioGRID) [PMID 34079125]; TFRC (BioGRID) [PMID 34709727]; TJP1 (BioGRID) [PMID 34079125]; TMPO (BioGRID) [PMID 28902428]; TNPO3 (BioGRID) [PMID 22863883]; TNRC6A (BioGRID) [PMID 34079125]; TNRC6B (BioGRID) [PMID 34079125]; TOP3B (BioGRID) [PMID 34709727]; TP53 (BioGRID) [PMID 34079125]; TP53RK (BioGRID) [PMID 22863883]; TPD52L2 (BioGRID) [PMID 22863883]; TPRKB (BioGRID) [PMID 22863883]; TRAF6 (IntAct) [PMID 17353931]; TRAPPC2 (BioGRID) [PMID 35271311]; TRAPPC2B (BioGRID) [PMID 35271311]; TRIM14 (BioGRID) [PMID 29053956]; TRIM28 (BioGRID) [PMID 29955894]; TRIM37 (BioGRID) [PMID 33194618]; TRIM67 (BioGRID) [PMID 36215168]; TRIP4 (BioGRID) [PMID 27684187]; TTLL12 (BioGRID) [PMID 22863883]; TWF1 (IntAct/BioGRID) [PMID 32707033]; UBE2O (BioGRID) [PMID 36273042]; UBE3A (BioGRID) [PMID 26506232]; UGGT1 (BioGRID) [PMID 22863883].
ACTR3 interacts with UNG (IntAct) [PMID 32814053]; UNK (BioGRID) [PMID 25737280]; USP11 (BioGRID) [PMID 36490346]; USP14 (BioGRID) [PMID 30425250]; USP22 (BioGRID) [PMID 35271311]; VBP1 (BioGRID) [PMID 34079125]; VCAM1 (IntAct) [PMID 22623428]; VCL (HPRD) [PMID 12473693]; VMP1 (IntAct/BioGRID) [PMID 30833792]; WAS (IntAct/BioGRID/HPRD) [PMID 11052943, 12769847, 29386393]; WASF1 (BioGRID/HPRD) [PMID 9889097, 11052943, 12829704, 29386393, 34079125]; WASF2 (BioGRID/HPRD) [PMID 9889097, 10381382, 34079125]; WASF3 (BioGRID/HPRD) [PMID 10381382]; WASHC2A (BioGRID) [PMID 34079125]; WASHC2C (BioGRID) [PMID 34079125]; WASL (IntAct/DIP/BioGRID/HPRD) [PMID 10781580, 11052943, 11231575, 12732638, 16253999, 17028176 and 1 more]; XPO1 (BioGRID) [PMID 26673895]; YWHAB (BioGRID) [PMID 35271311]; ZBTB18 (IntAct) [PMID 35800763]; ZNF536 (BioGRID) [PMID 34079125]; ZPR1 (BioGRID) [PMID 22863883]; ZRANB1 (BioGRID) [PMID 35944360].
ACTR3 is in a complex with ACTR2 (IntAct/CORUM) [PMID 9359840, 14681455, 26655834, 32661131]; ARPC1A (IntAct) [PMID 14681455, 26655834, 32661131]; ARPC1B (IntAct/CORUM) [PMID 9359840, 14681455, 26655834, 32661131]; ARPC2 (IntAct/CORUM) [PMID 9359840, 14681455, 26655834, 32661131]; ARPC3 (IntAct/CORUM) [PMID 9359840, 14681455, 26655834, 32661131]; ARPC4 (IntAct/CORUM) [PMID 9359840, 14681455, 26655834, 32661131]; ARPC5 (IntAct/CORUM) [PMID 9359840, 14681455, 26655834, 32661131]; ARPC5L (IntAct) [PMID 14681455, 26655834, 32661131]; WHAMM (CORUM) [PMID 23087206].